Compounds and their targets, DGIdb
Organism: Homo sapiens

ALGENPANTUCEL-L: GALT (TTD)
HyperAcute vaccine: GALT (TTD)
NSC-119911: GAPDH (DTC); HSPA8 (DTC)
AG2034: GART (TTD)
LY309887: GART (TTD)
PEMETREXED TROMETHAMINE: GART (inhibitor; ChEMBL); DHFR (inhibitor; ChEMBL)
PELITREXOL: GART (inhibitor; ChEMBL, TTD)
GASTRIN IMMUNOTOXIN: GAST (TTD, TdgClinicalTrial)
NSC-140905: GATA4 (DTC)
NSC-85661: GATA4 (DTC)
NSC-126866: GATA4 (DTC)
RIBAVIRIN MONOPHOSPHATE: GATA4 (DTC)
Drugs used in alcohol dependence: GATA4 (PharmGKB)
HYDRONIDONE: GATM (TTD)
N-NONYLDEOXYNOJIRIMYCIN: GBA1 (DTC)
TCMDC-124482: GBA1 (DTC)
CIRSIMARITIN: GBA1 (DTC)
TCMDC-125278: GBA1 (DTC)
APTIGANEL HYDROCHLORIDE: GBA1 (DTC); KCNH2 (DTC)
AMBROXOL: GBA1 (DTC, GuideToPharmacology)
AFEGOSTAT: GBA1 (DTC, TdgClinicalTrial)
NCGC607: GBA1 (GuideToPharmacology)
VELAGLUCERASE ALFA: GBA1 (PharmGKB, TTD)
TALIGLUCERASE ALFA: GBA1 (TTD)
AFEGOSTAT TARTRATE: GBA1 (modulator; ChEMBL, TTD)
PIRSIDOMINE: GC (TTD)
CROTOXIN: GCG (NCI)
BETHANECHOL CHLORIDE: GCG (NCI); CHRM3 (agonist; ChEMBL); CHRM2 (agonist; ChEMBL)
MEK INHIBITOR PD-98059: GCG (NCI); NRG1 (NCI)
MK-8521: GCG (TTD); GCGR (TTD)
ZP2929: GCG (TTD); GCGR (TTD); GLP1R (TTD)
COTADUTIDE: GCG (TTD); GCGR (agonist; ChEMBL); GLP1R (agonist; ChEMBL)
EFINOPEGDUTIDE: GCG (TTD); GCGR (agonist; ChEMBL); GLP1R (agonist; ChEMBL)
PB-1023: GCG (TTD); GLP1R (TTD)
SAR425899: GCG (TTD); GLP1R (TTD); GCGR (agonist; ChEMBL, TTD)
Biphenyl carboxamidopropanoic acid derivative 2: GCGR (TTD)
Heterocycle-containing compound 2: GCGR (TTD)
Heterocycle-containing compound 4: GCGR (TTD)
PMID25828189-Compound-21: GCGR (TTD)
Quinolinyl compound 2: GCGR (TTD)
